Thymus-nk cell
Homo sapiens, Harmonizome dataset Tabula Sapiens Gene-Cell Associations

nk cell from thymus associated with CL_0000623 (Tabula Sapiens)

Set type: cell type
Association: gene-cell type associations by differential expression of gene across cell types
Measurement: gene expression by RNA-seq

Genes (100):
AIRE, SH2D1B, GAPDHS, KLRF1, LAIR2, GNLY, KLRD1, NKG7, GZMB, GRIK4, CTSW, DRAXIN, COLQ, FGFBP2, NMUR1, KLRC1, SAMD3, MLC1, IL2RB, MORC1, PTGDR, GZMA, DDI1, NCR1, YPEL1,
XCL2, MCTP2, TXK, TBX21, TMIGD2, XCL1, MATK, PDZD4, MYBL1, KIR2DL4, S1PR5, CD244, SLFN12L, CYP26C1, CEP78, TNFSF11, CD247, IL23R, EOMES, HSH2D, CCL5, PYHIN1, AREG, CD160, FCRL6,
ARK2C, CX3CR1, CD7, GSTM2, GBP5, TNFRSF18, SLFN13, IGLL1, CST7, GOLGA8N, GSAP, PTPN4, CLIC3, NCAM1, IL12RB2, APOBEC3G, KLRB1, FSD1, CCL4, TTN, PRPS2, SPON2, ENO3, NCR3, DUSP2,
TPM1, POPDC2, ABCA3, TTC38, HACD1, PRR5L, PEBP4, NREP, CACNA2D2, TSPAN32, ZG16B, LAMP3, NRL, HBA1, KHK, CCL3, MLLT11, AMY2B, LPCAT1, RAB11FIP3, IL18RAP, AGMAT, ASB2, ADGRG5, CSTB
